protein C inhibitor-thrombin complex
Mus musculus, Gene Ontology annotations

A heterodimeric protein complex that contains protein C inhibitor (SERPINA5) and thrombin (F2); formation of the complex inhibits the serine protease activity of thrombin.

Identifier: GO:0036028
Synonyms: PCI-thrombin complex; plasma serine protease inhibitor-thrombin complex; protein C inhibitor-coagulation factor II complex; protein C inhibitor-F2 complex; serpin A5-thrombin complex; SERPINA5-thrombin complex
Parent terms: is a serine protease inhibitor complex
Aspect: cellular component
Evidence codes: IEA electronic annotation; ISO sequence orthology; ISS sequence or structural similarity

Genes annotated directly (1):
- Serpina5 (serine (or cysteine) peptidase inhibitor, clade A, member 5): part of, ISS; IEA; ISO
